Organism: Xenopus laevis
Source: Alliance of Genome Resources disease annotations
Evidence codes: IEA electronic annotation

Associated genes (1):
- hsd11b2.L (hydroxysteroid (11-beta) dehydrogenase 2 L homeolog): implicated via orthology, IEA based on HSD11B2 (Hsa)

Disease: apparent mineralocorticoid excess syndrome
A steroid inherited metabolic disorder characterized by decreased conversion of biologically active cortisol to inactive cortisone resulting in low aldosterone levels, metabolic alkalosis, hypernatremia, hypokalemia and early-onset severe hypertension that has material basis in homozygous or compound heterozygous mutation in the HSD11B2 gene on chromosome 16.
Identifier: DOID:4367
Synonyms: 11-beta-hydroxysteroid dehydrogenase deficiency type 2; AME; AME1; apparent mineralocorticoid excess; cortisol 11-beta-ketoreductase deficiency; HSD11B2-RELATED CONDITION
Parent terms: is a steroid inherited metabolic disorder; is a syndrome; is a adrenal gland hyperfunction
